Intracranial Aneurysm
Homo sapiens, Enrichr library DisGeNET

Set type: genes associated with a disease
Resource: https://www.disgenet.org

Genes (113):
- THSD1 (thrombospondin type 1 domain containing 1)
- TCN2 (transcobalamin 2)
- CTSS (cathepsin S)
- HSPG2 (heparan sulfate proteoglycan 2)
- LOXL3 (lysyl oxidase like 3)
- LOX (lysyl oxidase)
- HCCS (holocytochrome c synthase)
- AOC3 (amine oxidase copper containing 3)
- CTSB (cathepsin B)
- UBR3 (ubiquitin protein ligase E3 component n-recognin 3)
- PCNT (pericentrin)
- HDAC9 (histone deacetylase 9)
- PRDM9 (PR/SET domain 9)
- ACTA2 (actin alpha 2, smooth muscle)
- CBS (cystathionine beta-synthase)
- NCF1 (neutrophil cytosolic factor 1)
- ACE2 (angiotensin converting enzyme 2)
- EDNRA (endothelin receptor type A)
- SERPINA1 (serpin family A member 1)
- PKD1 (polycystin 1, transient receptor potential channel interacting)
- TIMP2 (TIMP metallopeptidase inhibitor 2)
- MYO3B (myosin IIIB)
- VEGFA (vascular endothelial growth factor A)
- SCN11A (sodium voltage-gated channel alpha subunit 11)
- SLC19A1 (solute carrier family 19 member 1)
- APOE (apolipoprotein E)
- AKAP10 (A-kinase anchoring protein 10)
- PKD2 (polycystin 2, transient receptor potential cation channel)
- KLK4 (kallikrein related peptidase 4)
- CASP3 (caspase 3)
- SERPINA3 (serpin family A member 3)
- IL10 (interleukin 10)
- WDR48 (WD repeat domain 48)
- IFNG (interferon gamma)
- AGT (angiotensinogen)
- ANIB4 (aneurysm, intracranial berry 4)
- NOS2 (nitric oxide synthase 2)
- TMEM132B (transmembrane protein 132B)
- JDP2 (Jun dimerization protein 2)
- LOXL1 (lysyl oxidase like 1)
- CCL2 (C-C motif chemokine ligand 2)
- MIR25 (microRNA 25)
- GAA (alpha glucosidase)
- CDKN2A (cyclin dependent kinase inhibitor 2A)
- LOC102724560 (cystathionine beta-synthase like)
- SERPINE1 (serpin family E member 1)
- NOS3 (nitric oxide synthase 3)
- PDLIM5 (PDZ and LIM domain 5)
- TGFBR3 (transforming growth factor beta receptor 3)
- TGFB1 (transforming growth factor beta 1)
- AGER (advanced glycosylation end-product specific receptor)
- COL1A2 (collagen type I alpha 2 chain)
- ACE (angiotensin I converting enzyme)
- LPA (lipoprotein(a))
- CTSK (cathepsin K)
- STAT1 (signal transducer and activator of transcription 1)
- IL17A (interleukin 17A)
- MMP9 (matrix metallopeptidase 9)
- LTBP4 (latent transforming growth factor beta binding protein 4)
- MTR (5-methyltetrahydrofolate-homocysteine methyltransferase)
- IL1A (interleukin 1 alpha)
- PRDM6 (PR/SET domain 6)
- REN (renin)
- RBBP8 (RB binding protein 8, endonuclease)
- TNF (tumor necrosis factor)
- PDGFD (platelet derived growth factor D)
- LIMK1 (LIM domain kinase 1)
- LOXL2 (lysyl oxidase like 2)
- TP53 (tumor protein p53)
- GSTO1 (glutathione S-transferase omega 1)
- TGFBR1 (transforming growth factor beta receptor 1)
- CYBA (cytochrome b-245 alpha chain)
- PLAT (plasminogen activator, tissue type)
- TGFBR2 (transforming growth factor beta receptor 2)
- MYOCD (myocardin)
- ANGPT1 (angiopoietin 1)
- ELN (elastin)
- DECR1 (2,4-dienoyl-CoA reductase 1)
- CYP2C19 (cytochrome P450 family 2 subfamily C member 19)
- MMP2 (matrix metallopeptidase 2)
- CST3 (cystatin C)
- ADAMTS15 (ADAM metallopeptidase with thrombospondin type 1 motif 15)
- HTR1B (5-hydroxytryptamine receptor 1B)
- FBN2 (fibrillin 2)
- TNFRSF13B (TNF receptor superfamily member 13B)
- EDN1 (endothelin 1)
- STARD13 (StAR related lipid transfer domain containing 13)
- FGF2 (fibroblast growth factor 2)
- MIR34B (microRNA 34b)
- DHFR (dihydrofolate reductase)
- TM7SF2 (transmembrane 7 superfamily member 2)
- STAT4 (signal transducer and activator of transcription 4)
- PLOD3 (procollagen-lysine,2-oxoglutarate 5-dioxygenase 3)
- COL4A1 (collagen type IV alpha 1 chain)
- LOXL4 (lysyl oxidase like 4)
- SOX17 (SRY-box transcription factor 17)
- HPN (hepsin)
- TGFBI (transforming growth factor beta induced)
- NTM (neurotrimin)
- ENG (endoglin)
- MAS1 (MAS1 proto-oncogene, G protein-coupled receptor)
- GANAB (glucosidase II alpha subunit)
- IL6 (interleukin 6)
- FN1 (fibronectin 1)
- COL3A1 (collagen type III alpha 1 chain)
- VCAN (versican)
- MTHFR (methylenetetrahydrofolate reductase)
- IL1B (interleukin 1 beta)
- GDE1 (glycerophosphodiester phosphodiesterase 1)
- SAGE1 (sarcoma antigen 1)
- TIMP1 (TIMP metallopeptidase inhibitor 1)
- CDKN2B-AS1 (CDKN2B and CDKN2A antisense cis and trans regulatory RNA 1)
- TIMP3 (TIMP metallopeptidase inhibitor 3)
